woolly hair-skin fragility syndrome
Homo sapiens, GenCC gene-disease validity submissions

Identifier: MONDO:0957307

Genes (1):
- TUFT1 (tuftelin 1): moderate (autosomal recessive, Ambry Genetics); strong (autosomal recessive, Labcorp Genetics (formerly Invitae)) PMID:19530186 PMID:25531160; moderate (autosomal recessive, PanelApp Australia) PMID:36689522
